presynaptic vesicle cluster localization variant
Caenorhabditis elegans, WormBase phenotype annotations

Animals display variations in the distribution of transmitter-filled vesicles in relation to the electron-dense membrane specialization of the neuron,compared to that observed in control animals.

Identifier: WBPhenotype:0000672
Parent terms: is a presynaptic vesicle cluster variant

Genes whose perturbation gives this phenotype (16):
- abi-1 (SH3 domain-containing protein): (allele) WBPaper00041797
- ced-10 (Ras-related protein ced-10): (allele) WBPaper00041162
- ced-5 (Dedicator of cytokinesis protein 1): (allele) WBPaper00041162
- mig-10 (Abnormal cell migration protein 10): (allele) WBPaper00041162
- plr-1 (putative E3 ubiquitin-protein ligase plr-1): (allele) WBPaper00044679
- rab-3 (Ras-related protein Rab-3): (allele) WBPaper00027711
- snn-1 (ATP-grasp domain-containing protein): (allele) WBPaper00041797
- syd-2 (Liprin-alpha): (allele) WBPaper00038253
- syd-9 (Zinc finger protein syd-9): (allele) WBPaper00027711
- T10A3.2 (ncRNA): (allele) WBPaper00038253
- T10A3.5 (ncRNA): (allele) WBPaper00038253
- tba-1 (Tubulin alpha chain): (allele) WBPaper00036056
- unc-10 (Rab-3-interacting molecule unc-10): (allele) WBPaper00038253
- unc-104 (Kinesin-like protein unc-104): (allele) WBPaper00001424
- unc-26 (Synaptojanin): (allele) WBPaper00004275
- unc-5 (Netrin receptor unc-5): (allele) WBPaper00032163
